NAD(P)HX epimerase activity
Mus musculus, Gene Ontology annotations

Catalysis of the reactions: (6R)-NADHX = (6S)-NADHX and (6R)-NADPHX = (6S)-NADPHX.

Identifier: GO:0052856
Parent terms: is a racemase and epimerase activity
Aspect: molecular function
Evidence codes: EXP inferred from experiment; IBA biological aspect of ancestor; IEA electronic annotation; ISO sequence orthology

Genes annotated directly (2):
- Naxe (NAD(P)HX epimerase): enables, EXP PMID:21994945; IEA; ISO; IBA
- Yjefn3 (YjeF N-terminal domain containing 3): enables, IBA
